Relations of Homo sapiens TLL2 in MSigDB transcription factor motif sets, through Pathway Commons

TLL2 has its expression controlled by ESRRA; ETS2; HNF1A; LEF1; POU2F1; RUNX1; SP1; TCF3; TCF4.